Organism: Homo sapiens
Source: Harmonizome dataset GO Biological Process Annotations 2023
Set type: biological process
Association: gene-biological process associations from curated gene annotations
Measurement: association by literature curation

Genes (47):
- TRIM7 (tripartite motif containing 7)
- TRIM6 (tripartite motif containing 6)
- DHX16 (DEAH-box helicase 16)
- ZDHHC1 (zDHHC palmitoyltransferase 1)
- CARD8 (caspase recruitment domain family member 8)
- MORC3 (MORC family CW-type zinc finger 3)
- MX1 (MX dynamin like GTPase 1)
- DUS2 (dihydrouridine synthase 2)
- MBL2 (mannose binding lectin 2)
- IGF2BP1 (insulin like growth factor 2 mRNA binding protein 1)
- PDE12 (phosphodiesterase 12)
- IFIT3 (interferon induced protein with tetratricopeptide repeats 3)
- RIGI (RNA sensor RIG-I)
- RNF135 (ring finger protein 135)
- USP44 (ubiquitin specific peptidase 44)
- NLRP6 (NLR family pyrin domain containing 6)
- NCK1 (NCK adaptor protein 1)
- AKAP1 (A-kinase anchoring protein 1)
- NMBR (neuromedin B receptor)
- IFIT1 (interferon induced protein with tetratricopeptide repeats 1)
- OAS1 (2'-5'-oligoadenylate synthetase 1)
- ZDHHC11 (zDHHC palmitoyltransferase 11)
- USP18 (ubiquitin specific peptidase 18)
- TRIM31 (tripartite motif containing 31)
- TRIM25 (tripartite motif containing 25)
- SENP7 (SUMO specific peptidase 7)
- ATAD3A (ATPase family AAA domain containing 3A)
- DHX58 (DExH-box helicase 58)
- STING1 (stimulator of interferon response cGAMP interactor 1)
- UBE2N (ubiquitin conjugating enzyme E2 N)
- PHB2 (prohibitin 2)
- TBK1 (TANK binding kinase 1)
- TNF (tumor necrosis factor)
- UBE2W (ubiquitin conjugating enzyme E2 W)
- CXCL10 (C-X-C motif chemokine ligand 10)
- IFIH1 (interferon induced with helicase C domain 1)
- USP20 (ubiquitin specific peptidase 20)
- EIF2AK2 (eukaryotic translation initiation factor 2 alpha kinase 2)
- TRAF6 (TNF receptor associated factor 6)
- NMB (neuromedin B)
- MAVS (mitochondrial antiviral signaling protein)
- CLPB (ClpB family mitochondrial disaggregase)
- MARCHF2 (membrane associated ring-CH-type finger 2)
- IFIT2 (interferon induced protein with tetratricopeptide repeats 2)
- NLRP1 (NLR family pyrin domain containing 1)
- DHX15 (DEAH-box helicase 15)
- PHB1 (prohibitin 1)

Set: antiviral innate immune response
Link: http://amigo.geneontology.org/amigo/term/GO_0140374
